Curated Gene Ontology annotations of one organism
Evidence codes: ISS sequence or structural similarity

cytoplasm (cellular component, GO:0005737)
- griR (Beta sliding clamp homolog GriR): located in, ISS

Organism: Streptomyces muensis
